Organism: Homo sapiens
Source: Harmonizome dataset GO Biological Process Annotations 2015
Set type: biological process

Genes (31):
- NGF (nerve growth factor)
- RAB11A (RAB11A, member RAS oncogene family)
- SRF (serum response factor)
- NDEL1 (nudE neurodevelopment protein 1 like 1)
- PAFAH1B1 (platelet activating factor acetylhydrolase 1b regulatory subunit 1)
- LIMK1 (LIM domain kinase 1)
- TRPV2 (transient receptor potential cation channel subfamily V member 2)
- APOE (apolipoprotein E)
- NTN1 (netrin 1)
- MAP1B (microtubule associated protein 1B)
- NRP1 (neuropilin 1)
- TWF2 (twinfilin actin binding protein 2)
- CDH4 (cadherin 4)
- CDKL5 (cyclin dependent kinase like 5)
- SEMA5A (semaphorin 5A)
- GOLGA4 (golgin A4)
- TNFRSF12A (TNF receptor superfamily member 12A)
- GSK3B (glycogen synthase kinase 3 beta)
- SEMA7A (semaphorin 7A (JohnMiltonHagen blood group))
- ISLR2 (immunoglobulin superfamily containing leucine rich repeat 2)
- FN1 (fibronectin 1)
- NTRK3 (neurotrophic receptor tyrosine kinase 3)
- VEGFA (vascular endothelial growth factor A)
- CXCL12 (C-X-C motif chemokine ligand 12)
- ILK (integrin linked kinase)
- MEGF8 (multiple EGF like domains 8)
- MACF1 (microtubule actin crosslinking factor 1)
- ANAPC2 (anaphase promoting complex subunit 2)
- MAPT (microtubule associated protein tau)
- BMPR2 (bone morphogenetic protein receptor type 2)
- DSCAM (DS cell adhesion molecule)

Gene list: positive regulation of axon extension
Any process that activates or increases the frequency, rate or extent of axon extension. (Gene Ontology, GO_0045773)
Link: http://amigo.geneontology.org/amigo/term/GO:0045773
